# Pparg (peroxisome proliferator activated receptor gamma) (part 7 of 7)

Organism: Mus musculus
Source: UniBind robust binding sites
Method: ChIP-seq peaks with a well-placed motif match, within 1000 bases of a transcription start site; from most of the collection's experiments

Genes with a site, most supported first, continued:
ENSMUSG00000020624, Gm11736, Ttyh2, Dnai2, Cd300c2, Grin2c, Otop3, Mir5621, Itgb4, Rnf157, Ube2o, Aanat, Gm11745, Tmc8, Pgs1, Timp2, Gm11767, Reno1, ENSMUSG00000085501, Ppp1r27, Npb, Fn3k, Gm45925, ENSMUSG00000077830, Dnmt3aos,
Efr3b, Klhl29, ENSMUSG00000112615, ENSMUSG00000111889, 5033421B08Rik, Gm22845, Gm4804, Mir6387, Gm48607, E2f6, Cimip5, Gm9229, Gm19196, Gm49386, Taf1b, Gm48896, ENSMUSG00000113669, Gm29968, Gm47799, Adi1, Fam110c, Gm48117, Gm29542, Dus4l, Cog5,
Hdac9, Gm18115, Gm48369, Scin, Lsmem1, ENSMUSG00000077613, Gm33680, Gm48543, Gm34304, ENSMUSG00000112437, Akap6, Npas3, ENSMUSG00000096214, ENSMUSG00000113137, Pax9, Rpl21-ps3, Gm527, Klhl28, Togaram1, Gm47870, Mdga2, Gm31447, 9330151L19Rik, Gm49383, Klhdc2,
5830428M24Rik, Gm3086, ENSMUSG00000113302, Dact1, 4930404H11Rik, ENSMUSG00000106138, Gm38170, Gm33929, ENSMUSG00000066457, Ppp2r5e, Esr2, Sptb, Plekhh1, Gm17194, Zfyve26, Galnt16, ENSMUSG00000097801, Gm26796, Map3k9, ENSMUSG00000113303, Pcnx1, ENSMUSG00000064714, Pgf, ENSMUSG00000113249, Snw1,
Gm47742, 4930559C10Rik, 3300002A11Rik, Gm47177, ENSMUSG00000114190, Gm40557, Gm2614, Gm48771, Gm53034, Gm36756, Tc2n, Prima1, Ppp4r4, Serpina1b, Serpina3a, ENSMUSG00000091573, ENSMUSG00000101862, Serpina3g, Serpina3h, ENSMUSG00000088789, Mir3069, Gm16087, Gm16596, Mir345, Begain,
Mir667, Gm48248, Ckb, Klc1, Zbtb42, Jag2, ENSMUSG00000097476, Ighj4, Ighj3, Ighv8-6, ENSMUSG00000094787, Ighv1-58, ENSMUSG00000106325, ENSMUSG00000105737, ENSMUSG00000106601, Ighv8-13, Gm5034, Vipr2, Ptprn2, ENSMUSG00000088797, Tmem196, Akr1c14, Akr1c13, Gm47450, 1700016G22Rik,
ENSMUSG00000088442, Gm48888, ENSMUSG00000088609, Gm47405, Mtr, ENSMUSG00000065158, ENSMUSG00000078141, Gm18878, Gng4, Gm48017, B230303A05Rik, Gm7537, Gm48624, Gm48776, Gm18131, ENSMUSG00000113313, H2ac13, H3c10, ENSMUSG00000105014, H1f5, H2bc22, H2ac22, ENSMUSG00000106281, H4c17, ENSMUSG00000105256,
Gm11290, H2ac12, ENSMUSG00000104608, Vmn1r193, Vmn1r210, H2bc8, H2ac8, H3c3, H3c1, Trim38, Gm23340, ENSMUSG00000085603, Aldh5a1, ENSMUSG00000086448, Gpld1, Gm18881, Gm11365, Gm11369, A530084C06Rik, Gm48073, Gm54771, Serpinb1a, Serpinb1-ps1, Gm11382, Gm11384,
Serpinb9c, ENSMUSG00000088573, Gm40909, Eci3, Gm40910, Gm47217, 4930529N20Rik, Gm48770, Gm47675, ENSMUSG00000100932, ENSMUSG00000100022, ENSMUSG00000114828, ENSMUSG00000098481, Elovl2, ENSMUSG00000092835, Gm47455, ENSMUSG00000114959, A330048O09Rik, Tes3-ps, Spata31e1, LOC139441153, 4930518P08Rik, ENSMUSG00000091383, Gm29787, Gm26651,
Msx2, ENSMUSG00000063166, Gm48550, Sfxn1, Mir6944, Ddx46, Fbxl21, Lect2, Gm48432, Gm47918, Golm1, Gm46419, Spata31d1e, A530065N20Rik, Gm35333, 4930486L24Rik, Gm3604, ENSMUSG00000095876, ENSMUSG00000096098, ENSMUSG00000102282, Or14p1, Zfp640, Zfp458, Zfp457, Zfp595,
Zfp456, Gm28041, Zfp429, Zfp729b, Zfp729a, ENSMUSG00000114923, Zfp738, Gm48676, ENSMUSG00000113790, Irx2, ENSMUSG00000093587, Tppp, Gm15912, Slc9a3, Lrrc14b, Gpr150, 3110006O06Rik, Adgrv1, Gm37641, ENSMUSG00000089940, Gm37054, Gm29540, Zcchc9, Rasgrf2, Ankrd34b,
ENSMUSG00000090907, A630019I02Rik, Bhmt, Gm47216, Gm48287, Pde8b, F2rl1, F2rl2, Gm48579, Gm48609, Gm48881, ENSMUSG00000097932, ENSMUSG00000114425, Lncenc1, Gm29501, Gm47550, Gm35215, 2310020H05Rik, Bdp1, Serf1, ENSMUSG00000097022, Gm37830, Gm2534, Gm41043, Gm29341,
Rgs7bp, Elovl7, Gm15322, Gm48802, Gm48879, Gm41071, Snx18, Fst, Gm47040, Gm10734, ENSMUSG00000086709, Gm2956, Gm3252, Gm10406, ENSMUSG00000114770, Gm6773, Ube2e1, ENSMUSG00000114937, Synpo2l, Ap3m1, Zfp503, Dlg5, Gm56724, 4930572O13Rik, Gm47921,
ENSMUSG00000104183, Gm25697, ENSMUSG00000057606, Galnt15, Sncg, Gm48953, 9230112D13Rik, Cdhr1, Mbl1, Ear-ps10, Gm17187, ENSMUSG00000096383, Gm15221, Gm49189, Gm35360, Gm49156, Ap5m1, Exoc5, Tlr11, Rnase6, Ang2, ENSMUSG00000115280, Gm22354, Gm8586, Trav12-2,
Trav5-2, Trdv1, ENSMUSG00000089469, Trdd2, Traj57, Traj56, Traj42, Traj41, Traj30, Traj29, Traj28, Traj27, Traj13, Traj12, Traj11, Or6e1, Mmp14, Ppp1r3e, Mhrt, ENSMUSG00000093452, Gm49022, Gm15932, Ripk3, Cma2, Mcpt9,
Gzmb, Gm23593, 4930556J02Rik, Gm37820, Neil2, Sox7, Fzd3, Clu, Bnip3l, Piwil2, ENSMUSG00000077577, Phyhip, Reep4, Npm2, Gfra2, Fndc3a, Gm49295, ENSMUSG00000089733, Snora31, ENSMUSG00000115092, ENSMUSG00000115143, Ccdc122, Lacc1, Enox1, Epsti1,
ENSMUSG00000092774, Gm49046, 9630013A20Rik, Pcdh9, Gm49007, ENSMUSG00000115366, ENSMUSG00000095037, Gm34589, Scel, Gm19829, Cldn10, Dzip1, Uggt2, Gm16835, Zic2, 2610035F20Rik, ENSMUSG00000115652, Gm49232, Gdnf, Cplane1, Gm17044, ENSMUSG00000115151, Rxfp3, Tars1, ENSMUSG00000088803,
Ank, Ankrd33b, Gm32618, Tspyl5, Matn2, Erich5, Kcns2, Gm48961, Rnf19a, Gm49282, Grhl2, Gm16136, Gm35019, Fzd6, ENSMUSG00000097875, Rims2, Abra, ENSMUSG00000115407, Tmem74, Gm25093, Gm49211, Gm22488, Klhl38, Tyw2, Mtss1,
Gm7691, Gm48947, Gm24696, ENSMUSG00000115862, ENSMUSG00000115328, Tmem71, Ccn4, Ndrg1, ENSMUSG00000115693, Gm24787, Them6, Slurp2, Ly6d, ENSMUSG00000116380, Gm28113, Gm28114, Eef1d, Tigd5, Mir3079, Catsperq, Gm49413, Lrrc24, Gm49540, ENSMUSG00000095245, Apol7a,
Gm49410, Gm22107, Csf2rb2, Cyth4, ENSMUSG00000084864, Pdxp, Eif3l, Kcnj4, Cbx6, Npcd, Gm59337, Gm19141, Mchr1, Shisa8, Cenpm, Septin3, Cyp2d11, ENSMUSG00000098677, Gm49419, Cyp2d26, Nfam1, ENSMUSG00000093243, Bik, Mcat, Ttll12,
Fbln1, Pkdrej, Ppp6r2, Cimap1b, Mapk8ip2, ENSMUSG00000086602, ENSMUSG00000078847, Gm23129, ENSMUSG00000115699, Or11m3, ENSMUSG00000116250, Gm17349, 1110013H19Rik, Bin2, ENSMUSG00000115912, Scn8a, Acvr1b, Krt86, Krt90, Krt8, Espl1, Gm49479, Hoxc11, Hoxc9, Gm37186,
Gm15885, Glis2, 4930562C15Rik, AU021092, Gm41414, ENSMUSG00000084573, Gm49451, Emp2, Tvp23a, Dexi, Gm11172, 4930509G22Rik, Mir193b, ENSMUSG00000089861, Gm9974, Ppil2, Mir301b, Gm6440, Rimbp3, Snap29, Pi4ka, ENSMUSG00000088993, Lztr1, Slc7a4, Ccdc74a,
Gm49683, Tssk1, Gsc2, Rtn4r, Arvcf, Septin5, 2510002D24Rik, Gm28539, Clcn2, ENSMUSG00000116922, Gm49750, ENSMUSG00000068487, Dgkg, Crygs, Gm8130, Gm49514, Gm4521, Mb21d2, Gm25375, Xxylt1, ENSMUSG00000116946, Gm49546, Gm46560, ENSMUSG00000096112, Tm4sf19,
ENSMUSG00000116916, Gm23518, 1600019K03Rik, ENSMUSG00000096627, Gm6815, Stxbp5l, Fstl1, ENSMUSG00000083405, Gsk3b, Gm19522, Tigit, Drd3, Zdhhc23, ENSMUSG00000087066, 4930542D17Rik, Gm8900, Pcnp, Impg2, Tmem45a, Gm15839, Ftdc2, Gm9584, Robo1, Gm37063, Mir99a,
Mirlet7c-1, Btg3, Gm10791, Gm49228, 4930556C24Rik, Gm49708, Gm49709, ENSMUSG00000083226, A930006K02Rik, Gm49626, Mir6367, ENSMUSG00000051297, ENSMUSG00000116846, Cbr1, Cldn14, Gm49928, Sh3bgr, Gm4829, Arid1b, ENSMUSG00000068120, ENSMUSG00000076038, Dynlt1c, Dynlt1f, Gm6553, Tagap,
T2, Pde10a, ENSMUSG00000117227, Qki, Gm7168, BC002059, Gm6712, 9330136K24Rik, Gm49935, Prss41, Nme3, Tmem204, Unkl, Gm50026, Sox8, Cerox1, 4930541O19Rik, Gm50312, Jmjd8, Gm20683, Wfikkn1, Pigq, Prr35, D630044L22Rik, ENSMUSG00000049124,
Pgap6, Gm50007, ENSMUSG00000118107, Gm17382, Gm50295, Gm50316, Gm26724, Gm49793, Gm49803, Tcp11, Gm50238, Tead3, Armc12, Gm41506, 1700030A11Rik, ENSMUSG00000087693, Gm49868, Pi16, Mdga1, Abcg1, ENSMUSG00000118157, Pdxk-ps, Notch3, Gm26549, ENSMUSG00000117392,
Zfp871, ENSMUSG00000091968, ENSMUSG00000089189, Ndufa7, Rps28, Ring1, Mir219a-1, Gm26940, Mir219c, H2-Oa, H2-Ab1, H2-Aa, H2-Eb1, Btnl2, Gpsm3, Fkbpl, D17H6S53E, Gm20522, H2-Q2, H2-Q5, 2310061I04Rik, Gm16279, H2-T27, Gm20530, ENSMUSG00000092224,
ENSMUSG00000073405, BC023719, Gm20391, Trim10, H2-M6-ps, Or11a4, ENSMUSG00000092556, H2-M2, Or5v1b, Or2n1d, Mep1a, Gm25783, Enpp5, Clic5, Gm17080, Gm41584, ENSMUSG00000117287, Rsph9, Ptk7, AI661453, Cimip3, Trem1, Lrfn2, Daam2, Plcl2,
Satb1, Efhb, Yju2, Gm16712, Chaf1a, Fut4-ps1, Pdzph1, Tmem232, Gm49867, Gm49871, Ddx11, ENSMUSG00000117296, Gm49938, Gm49945, Gm9320, Gm41611, 4930471L23Rik, Gm18738, Qpct, Cyp1b1, ENSMUSG00000088453, C230072F16Rik, Tmem178, Kcng3, Haao,
ENSMUSG00000088193, 4930500A05Rik, Six3, ENSMUSG00000099159, ENSMUSG00000117422, ENSMUSG00000071036, 0610012D04Rik, Gm50040, Gm50041, Fbxo11, Gm50023, ENSMUSG00000117519, Mir1893, ENSMUSG00000117425, ENSMUSG00000092097, Gm7527, Mir133a-1, Mir1901, ENSMUSG00000097440, Zfp521, Gm29992, Kctd1, Cdh2, B4galt6, Rnf138,
Rmp24, Gm5064, ENSMUSG00000117730, Nme5, Cdc23, Kdm3b, Snora74a, ENSMUSG00000104863, Spata24, Gm50318, Nrg2, Pura, Pcdhac2, Taf7, Pcdhga12, Gm38182, ENSMUSG00000089983, Gm19100, ENSMUSG00000118193, ENSMUSG00000083766, Gm15334, Gm50397, Spink5, Trim36, ENSMUSG00000103616,
Ccdc112, Gm4840, 1700044K03Rik, Gm33732, Gm24514, Spmip10, Megf10, Fbn2, Chsy3, Cd74, Csf1r, Gm25834, Mir143, Gm37774, Gm6978, Gm50368, ENSMUSG00000118017, Gm22567, Gm50246, Gm50247, Gm37643, Gm50115, Gm50119, Pmaip1, Cidea,
Mex3c, Myo5b, 2900057B20Rik, Smad2, Pstpip2, Gm19062, ENSMUSG00000118373, Gm41790, Tshz1, Gm37216, Gm50314, Cd226, Gm50327, Tmem134, Carns1, ENSMUSG00000093346, Rhod, A930001C03Rik, Syt12, Gm50208, Cst6, Fibp, Gm16538, ENSMUSG00000098462, Slc22a20,
Catsperh, Cdc42bpg, Gm50198, Pygm, Slc22a8, Tex54, Gm50139, Gng3, Lrrn4cl, Gm50321, Gm50345, ENSMUSG00000064032, Cd6, Ms4a4a, Ms4a6c, ENSMUSG00000099757, ENSMUSG00000088598, Ms4a3, Gm44859, Or4d11, Gm47242, Cntf, Or5b107, ENSMUSG00000117699, Gm32256,
Foxb2, Rfk, ENSMUSG00000118270, Anxa1, Mamdc2, Gm16216, Gm35554, Cd274, Pdcd1lg2, Gm26046, Atad1, ENSMUSG00000087112, Lipn, Acta2, ENSMUSG00000098670, Htr7, Gm32081, ENSMUSG00000117990, Gm47735, Btaf1, 1700122C19Rik, Gm8717, ENSMUSG00000089545, Frat1, ENSMUSG00000117796,
Pax2, 1700039E22Rik, Tlx1, Npm3, Gm15491, 2310034G01Rik, Cyp17a1, Ina, Pcgf6, Gm26085, Sorcs1, Ins1, Mir6715, Plekhs1, Kcnk18, Emx2os, Gm17203, ENSMUSG00000117790, Nanos1, Suv39h2, ENSMUSG00000086018, ENSMUSG00000065824, Gm13219, Gata3, Sfmbt2,
Gm37730, Gm13320, Mrc1, Cacnb2, Plxdc2, Skida1, Gm13346, ENSMUSG00000098575, Nrarp, Lrrc26, Clic3, Lcn12, Lcn6, Bmyc, ENSMUSG00000085545, Snapc4, Adamts13, Mymk, Fam163b, Fcnb, Gm13371, Cel, Gm13381, Gm13385, Barhl1,
Cfap77, ENSMUSG00000089597, ENSMUSG00000048316, Ier5l, Cstad, Gm32316, ENSMUSG00000075416, 1700001O22Rik, Asb6, Prrx2, Mir3154, Mir199b, Naif1, ENSMUSG00000085397, Gm23546, Ralgps1, ENSMUSG00000085742, Lmx1b, ENSMUSG00000052951, B3galt9, Traf1, Lhx6, ENSMUSG00000082931, Golga1, Gm13511,
Gm43944, Gm13467, Gm25264, ENSMUSG00000082114, Mmadhc, Gm13483, Gm13546, ENSMUSG00000087181, Pla2r1, ENSMUSG00000087794, Galnt3, Gm28638, Gm13616, ENSMUSG00000088994, Gm23328, Gm13604, ENSMUSG00000082836, Klhl23, Erich2, Erich2os, ENSMUSG00000086699, Metap1d, ENSMUSG00000064263, Gm28793, Hoxd1,
Gm13652, ENSMUSG00000100303, Rbm45, Osbpl6, Plekha3, ENSMUSG00000081801, Gm13684, Fam171b, Serping1, Aplnr, Or4a47, Spi1, Lrp4, Snord67, Gm13776, ENSMUSG00000075036, Chrm4, Mir6999, Prdm11, Gm13889, ENSMUSG00000085110, Pamr1, Gm10799, Pax6, Mpped2,
Gm13914, Gm45346, Gm13936, Ano3, Chrm5, Gm28493, Gm13976, 4930528P14Rik, D330050G23Rik, ENSMUSG00000099470, 4930412B13Rik, Gm36979, Gm25308, ENSMUSG00000093368, Srp14, Ankrd63, Knstrn, Itpka, Pla2g4b, Vps39, Golm2, Gm14019, Trim69, ENSMUSG00000086416, Fgf7,
Usp50, Mrps5, Gm14006, ENSMUSG00000087528, Mir6339, Ebf4, Gfra4, Hspa12b, Smox, Gm14052, Slc23a2, Gm14051, Gm22245, ENSMUSG00000083879, Gm14210, Gm14062, Btbd3, Ism1, ENSMUSG00000086450, Gm11687, Ovol2, ENSMUSG00000084837, Gm14120, Nxt1, Zfp120,
Tmem74b, Tcf15, 6820408C15Rik, Zcchc3, Defb23, Cox4i2, Foxs1, Efcab8, Actl10, Rpl5-ps2, Gm14227, Ggt7, ENSMUSG00000088637, ENSMUSG00000074629, ENSMUSG00000098750, Tldc2, Gm14287, Snhg11, ENSMUSG00000094247, Gm16751, ENSMUSG00000087536, Rbpjl, Dbndd2, ENSMUSG00000086179, Eppin,
Gm25512, Wfdc6b, Slc12a5, Gm25569, ENSMUSG00000085618, Gm11467, Stau1, Gm11472, ENSMUSG00000083436, Gm14249, Fam209, Gm20721, Gm14399, Gm14305, Gm14414, Zfp931, Phactr3, Cdh4, ENSMUSG00000084033, Tcea2, Gm5272, Zc2hc1a, ENSMUSG00000088229, Gm38335, Sirpd,
Gm5150, Gm37979, Hps3, Gm43674, Gm43671, Mannr, Gm38080, ENSMUSG00000106584, Gm43667, Mir1897, Gm42753, Ankrd50, 1700017G19Rik, 6430590A07Rik, Pabpc4l, Gm29741, Gm37854, Slc7a11, Gm29230, 5031434O11Rik, Gm38200, ENSMUSG00000104166, Gm37261, Gm38252, Gm10293,
Gm30292, Cog6, Gm42898, Smad9, Rfxap, Pfn2, Gm25572, Igsf10, Gm38186, Kcnab1, Tiparp, Gm37037, Gm25919, 4930402C01Rik, 1110032F04Rik, Gm17641, Mir15b, Mir16-2, Fstl5, ENSMUSG00000103564, Ppid, Asic5, Gm43348, Rbm46, Gm38241,
Tmem154, Lrba, Gm26343, Dclk2, Cd1d2, Fcrl2, Fcrl5, Hdgf, ENSMUSG00000103574, Rit1, Entrep3, Thbs3, Efna4, ENSMUSG00000097004, Il6ra, Gm42809, Creb3l4, Slc27a3, S100a2, S100a4, Gm4982, Gm26279, Psmd4, Pip5k1a, Setdb1,
Ctss, Mir7014, Ecm1, Gm22027, ENSMUSG00000106431, H3c15, H2ac19, ENSMUSG00000106587, ENSMUSG00000093507, ENSMUSG00000095260, Itga10, Nudt17, Gja5, ENSMUSG00000105245, ENSMUSG00000106227, Ttf2, Gm43465, A230001M10Rik, Gm42682, ENSMUSG00000054379, Gm43060, Gm43061, Gm43066, Bcl2l15, ENSMUSG00000084760,
ENSMUSG00000106063, Gm23077, ENSMUSG00000105355, Cttnbp2nl, Kcnd3os, Ddx20, Inka2, Chil4, Kcna3, ENSMUSG00000106426, Sort1, Psrc1, Gm12522, Wdr47, Gm43097, Eeig2, Gm26544, Gm43191, Gm29736, Gm42664, Gm10652, Gm9353, Gm43607, Gm4610, 4930447N08Rik,
Ugt8a, Gm18916, Etnppl, ENSMUSG00000104579, Gm42872, Gm22322, Gm42567, Gm30484, ENSMUSG00000106130, Mir1895, ENSMUSG00000097911, ENSMUSG00000104530, Slc9b2, Manba, Ppp3ca, 1700006H20Rik, Ddit4l, Gm43802, Gm24457, Gm43614, Gm38006, ENSMUSG00000106057, ENSMUSG00000104841, Clca4b, Lpar3,
Gm16325, 4930503B20Rik, ENSMUSG00000103349, Gm10287, ENSMUSG00000106515, Gm42949, Ifi44, Gm2860, Gipc2, ENSMUSG00000097293, ENSMUSG00000099114, ENSMUSG00000106024, St6galnac3, Msh4, Rabggtb, ENSMUSG00000065463, Gm43400, AI606473, Lhx8, Gm42942, ENSMUSG00000102322, Ptger3, Depdc1a, Gm24337, Tox,
8430436N08Rik, Gm23860, Chd7, ENSMUSG00000106355, Ccne2, Cdh17, Rbm12b1, Runx1t1, Slc26a7, Nbn, ENSMUSG00000084190, Ggh, Nkain3, Tstd3, Gm24607, ENSMUSG00000046219, Gm11906, Gm11915, Ube2j1, 4933421O10Rik, Aqp3, Gm12401, Gm12406, Atp8b5, ENSMUSG00000087142,
Or13c7b, Melk, ENSMUSG00000102880, Frmpd1, ENSMUSG00000088892, Tbc1d2, ENSMUSG00000087500, Nr4a3, Tmeff1, Gm12451, Mexis, n-R5s185, ENSMUSG00000083985, Gm12478, Gm29067, ENSMUSG00000085020, Actl7b, Gm26657, Ptpn3, ENSMUSG00000085654, Svep1, ENSMUSG00000096891, ENSMUSG00000085223, ENSMUSG00000065913, ENSMUSG00000083943,
Tnc, Gm11217, Trim32, ENSMUSG00000088367, Gm5287, ENSMUSG00000084851, Sh3gl2, Adamtsl1, Ifnb1, ENSMUSG00000073809, Gm13286, ENSMUSG00000086074, Gm49890, Wincr1, Gm12607, Gm12608, ENSMUSG00000098669, ENSMUSG00000081987, ENSMUSG00000095898, L1td1, Gm12681, Raver2, Gm12801, Dnajc6, Dynlt5,
Pcsk9, Ssbp3, Lrp8, Lrp8os3, Gm22345, 8030443G20Rik, Rnf11, Dmrta2, ENSMUSG00000085256, Foxe3, Gm24045, Pdzk1ip1, Cyp4a31, Gm12849, Faah, Lurap1, Gm12951, Zswim5, 9530034E10Rik, Ptprf, Gm12861, Svbp, Gm37817, LOC139428847, Bmp8a,
Pou3f1, ENSMUSG00000098760, Ago4, Tfap2e, Tmem35b, Dlgap3, Tlr12, Rnf19b, 1700086P04Rik, Nhsl3, Zbtb8os, Zbtb8a, Marcksl1, Ccdc28b, Spocd1, 1700003M07Rik, Adgrb2, Hcrtr1, Ldc1, Matn1, ENSMUSG00000102602, Gm12992, Gm50475, ENSMUSG00000084869, ENSMUSG00000084105,
Taf12, Trnau1ap, Snora73b, ENSMUSG00000086850, Gm22523, Zfp593os, Aunip, Mtfr1l, Runx3, ENSMUSG00000081136, Mir700, Stpg1, ENSMUSG00000088614, ENSMUSG00000089199, Alpl, Pla2g2d, Nbl1, ENSMUSG00000087943, ENSMUSG00000083404, Gm13016, Mfap2, ENSMUSG00000103366, Clcnkb, Hspb7, 4930455G09Rik,
Tmem51, Tmem51os1, Mir7021, Gm13126, Gm42346, ENSMUSG00000082779, Gm13135, Zfp988, ENSMUSG00000094320, Agtrap, Gm13206, Exosc10, Srm, Ciroz, Gm15969, Ube4bos2, Mir34a, Gm37795, Tnfrsf9, Rnf207, ENSMUSG00000090057, Gm13174, Smim1, Wrap73, ENSMUSG00000097871,
Ttc34, Gnb1, Fndc10, Vwa1, Mxra8, Mxra8os, Tas1r3, Tnfrsf18, Noc2l, Samd11, ENSMUSG00000111895, Vmn2r129, ENSMUSG00000096042, ENSMUSG00000106658, Fam133b, Gm43017, Lrrd1, Mterf1b, Gm43728, Steap2, Rundc3b, Gm42684, Abcb1b, Gm5106, Abcb4,
ENSMUSG00000105705, Gm8929, Gm9758, Gm52805, Speer4c2, Cacna2d1, Gm43490, Gm43489, Gnai1, Magi2, Fgl2, Gm43722, Gm6745, Kcnh2, 1700022A21Rik, Actr3b, ENSMUSG00000105422, Gm43611, En2, Gm43610, Rbm33, Nom1, Otof, Cimip2c, Dpysl5,
Ost4, Cgref1, Mpv17, Gm43660, ENSMUSG00000107015, Gm10463, ENSMUSG00000107220, Nicol1, Gm43458, Gm42867, Gm15650, Ablim2, Psapl1, Gm42507, Gm40318, Nsg1, Otop1, ENSMUSG00000106865, Gm42551, Gm43181, Gm42555, ENSMUSG00000072962, Gm42982, D5Ertd615e, ENSMUSG00000029089,
Adgra3, Gm42460, Gm43176, Gm43685, Pi4k2b, Gm24235, Arap2, Pgcka1, Gm15819, C030018K13Rik, ENSMUSG00000100911, ENSMUSG00000105251, Gm42565, Tlr1, ENSMUSG00000106768, Bend4, ENSMUSG00000097840, ENSMUSG00000106832, ENSMUSG00000106925, Lnx1, ENSMUSG00000085657, Gm42575, Gm42803, Kit, Gm43658,
ENSMUSG00000103529, ENSMUSG00000087541, Tmprss11f, Adamts3, Pf4, Ereg, Gm19610, Gm19619, Stbd1, Ccdc158, ENSMUSG00000094471, Fras1, Gm42602, Gm42601, Gm43148, Gm43145, ENSMUSG00000045238, ENSMUSG00000089062, Gm19620, Hpse, ENSMUSG00000106586, Gm15844, 1700016H13Rik, Klhl8, Dmp1,
Thoc2l, Gm55006, ENSMUSG00000106392, Gm7118, Gm42518, Crlf2, Ankle2, ENSMUSG00000104970, Lrcol1, Gm42595, Ttc28, Gm16019, E130006D01Rik, Crybb1, ENSMUSG00000093637, Asphd2, Sgsm1, Dao, ENSMUSG00000086302, Gltp, Ankrd13a, 4930515G01Rik, Gm13831, Rplp0, ENSMUSG00000090728,
ENSMUSG00000086945, Fbxo21, ENSMUSG00000088085, Tesc, Gm42545, Hrk, Gm30657, Gm43785, 4930413E15Rik, Gm43784, ENSMUSG00000106991, Plbd2, Rasal1, Gm15749, Rpl6, Gm26205, Trafd1, Gm42020, Aldh2, Gm42879, ENSMUSG00000104872, Cux2, Gm10064, ENSMUSG00000104830, Diablo,
Mir7647, Gm43797, Mir7032, Bri3bp, Rimbp2, Adgrd1, Mmp17, Zfp11, Gm42591, Gm43018, ENSMUSG00000088123, ENSMUSG00000106691, Gm43372, Vps37d, Mlxipl, ENSMUSG00000106913, Gm42731, Orai2, ENSMUSG00000087244, Slc12a9, ENSMUSG00000106237, Nyap1, Pilra, ENSMUSG00000106478, ENSMUSG00000106435,
6330403L08Rik, Prkar1b, Chlsn, Uncx, Tmem184a, Gm43704, Mad1l1, Gm43703, Card11, ENSMUSG00000104978, Slc29a4, Gm43378, Zfp316, BC030343, ENSMUSG00000098039, Gm15708, Wasf3, Gm6408, ENSMUSG00000087647, Gm15406, Gm42788, Tex26, ENSMUSG00000106879, Gm26013, Gm43129,
Gm43197, Vps50, Mir489, Gm37883, Gm26828, Gm18006, Gm5110, 1700016P04Rik, ENSMUSG00000085264, Gm42584, Gm5989, Gm25589, Prrt4, Gm43029, Mir96, Mir183, ENSMUSG00000086854, ENSMUSG00000099073, Gm44296, Klf14, ENSMUSG00000086922, Gm43800, Gm43154, Gm14547, Gm43748,
Zc3hav1l, Mir7670, Gm43479, Mkrn1, Gm10244, 8030453O22Rik, Gm26638, Ssbp1, Or9a7, Trbv1, Gm38276, ENSMUSG00000102821, ENSMUSG00000076477, Gm38018, Sval2, Or2r3, Tcaf2, Zfp777, Zfp746, Gm38804, Gimap8, Gm7932, Gm44764, Aoc1l1, Nfe2l3,
ENSMUSG00000098536, ENSMUSG00000098749, Gm15573, ENSMUSG00000080205, ENSMUSG00000086946, Wipf3, Scrn1, Gm24230, Gars1, Aqp1, Fkbp9, Vopp1, Snca, Ccser1, ENSMUSG00000097924, ENSMUSG00000107710, Gm42889, Gm25436, Igkv14-111, Gm23346, Gm44186, Gm26628, 4933431G14Rik, Atoh8, Gm45053,
ENSMUSG00000107610, Kcmf1, Tmsb10, Gm44475, Gm44235, ENSMUSG00000108264, Gcfc2, Gm20383, Gm44145, Lbx2, Mogs, ENSMUSG00000099263, Vax2, Vax2os, ENSMUSG00000098848, Gm33024, ENSMUSG00000107926, Cyp26b1, ENSMUSG00000072950, Gm43588, ENSMUSG00000040078, Tgfa, Gm44417, Prokr1, ENSMUSG00000108010,
Podxl2, Mcm2, Vmn1r-ps26, Vmn1r43, Vmn1r42, Vmn1r44, Vmn1r45, Hdac11, Gm44002, ENSMUSG00000087317, ENSMUSG00000097462, AY512915, Gm33201, ENSMUSG00000079224, Gxylt2, Gm44171, Gm44176, Trnt1, ENSMUSG00000094963, Ssu2, Gm22591, Cpne9, Ttll3, Il17rc, Vhl,
ENSMUSG00000107411, Gm17482, Timp4, ENSMUSG00000107704, Gm44157, ENSMUSG00000108204, Mbd4, Ift122, Or6d14, Gm18485, ENSMUSG00000108038, 6820426E19Rik, Gm45083, Zfp239, Lrtm2, ENSMUSG00000095086, B4galnt3, Tmem121b, 1700072O05Rik, ENSMUSG00000108125, Slc6a13, M6pr, Mfap5, ENSMUSG00000107066, Gm43971,
ENSMUSG00000107552, C1rb, Gnb3, Pianp, Chd4, Mir7045, Cd27, 4930417O13Rik, Cd9, ENSMUSG00000101162, Akap3, Gm38404, ENSMUSG00000106843, Gm44056, ENSMUSG00000030363, Clec2h, Klrb1c, Gm15987, ENSMUSG00000098359, Clec7a, Gm44243, Mir680-1, Klra17, Gm6590, 4933406J09Rik,
Gm44448, Mansc1, Gsg1, Arhgdib, Ptpro, Gm30524, ENSMUSG00000087302, Sox5, Gm15687, Kras, Gm15499, Mansc4, Pthlh, ENSMUSG00000086019, Gm44021, Gm44115, Bicd1, ENSMUSG00000107985, ENSMUSG00000108712, Gm15931, Tnnt1, Gm16306, Smim17, Zik1, ENSMUSG00000087915,
Sae1, Npas1, Gm29442, Strn4, Fkrp, ENSMUSG00000108671, Foxa3, ENSMUSG00000097266, ENSMUSG00000108854, Mark4, Gm45167, Trappc6a, Bloc1s3, Bcam, Gm26600, Zfp93, Zfp61, Kcnn4, Cadm4, Phldb3, Ceacam10, 9130221H12Rik, Tgfb1, Gm45228, Cyp2b10,
Gm45225, Mir1191, Coq8b, Zfp60, Dll3, Capn12, Gm44699, Actn4, Spred3, Wdr87, Zfp30, Tyrobp, Prodh2, Upk1a, Gm44662, Gm10640, ENSMUSG00000086184, Gm12781, Chst8, Gm44836, Slc7a9, Tshz3, Gm44573, Gm28307, Siglecf,
Klk11, Klk6, Klk1b7-ps, Klk1b22, Gm23991, ENSMUSG00000095472, ENSMUSG00000096296, Acp4, Gm15517, Shank1, Gm44646, Kcnc3, ENSMUSG00000109491, 2310016G11Rik, Ptov1, Snord35b, Snord32a, ENSMUSG00000065628, Snord34, Mir5121, Trpm4, Spaca4, Grin2d, Gm45487, Gm45737,
Gm37613, Gm9357, Gm44936, Gm44562, ENSMUSG00000096893, A230057D06Rik, Gm7482, Mir211, Nsmce3, Gm23042, Gm26827, ENSMUSG00000087834, Gm44754, ENSMUSG00000109039, Gm44668, Ttc23, Igf1r, Pgpep1l, Gm44811, Gm30075, Slco3a1, Gm44835, Gm45168, Ticrr, Mesp2,
Ap3s2, ENSMUSG00000097699, Gm44951, Gm45203, Gm45206, Gm44931, Gm45718, Ap3b2, ENSMUSG00000093107, Mir1839, Gm37829, 3110040N11Rik, Gm45016, Hdgfl3, Gm20744, Gm44919, Gm44916, ENSMUSG00000108861, Gm44531, Arnt2, ENSMUSG00000094780, Me3, ENSMUSG00000092071, Gm44860, Dlg2,
Gm26981, Thrsp, B3gnt6, ENSMUSG00000091496, Gm44975, Kcne3, Plekhb1, Mir139, Art2a, ENSMUSG00000073985, Art5, Or52b3, Or51r1, Or52i2, Gm45527, Or52ab4, Trim5, Trim30d, Or52e5, ENSMUSG00000086414, Or10a5, Gm17219, ENSMUSG00000109749, B430319F04Rik, Irag1,
ENSMUSG00000106046, Rassf10, 4930543E12Rik, Gm45355, Btbd10, Copb1, 4732496C06Rik, ENSMUSG00000084492, Itpripl2, Gm44763, Acsm3, ENSMUSG00000058050, Prkcb, Rbbp6, ENSMUSG00000108452, Arhgap17, Gsg1l, Lat, Il27, Sgf29, 2510046G10Rik, Tbx6, Gm57854, Fimp1, Doc2a,
AI467606, Spn, Gm18561, Cd2bp2, Zfp553, Sephs2, Prss36, Mir3103, Gm44674, ENSMUSG00000108580, ENSMUSG00000050189, Fam24a, Gm16764, Lhpp, Gm15582, Gm45671, Fank1, 5830432E09Rik, Mir7062, Or12j3, Scgb1c1, C330022C24Rik, Eps8l2, Cracr2b, Polr2l,
Mir3104, Krtap5-5, ENSMUSG00000109936, Tnnt3, Igf2, Cd81, R74862, Gm37235, Tnfrsf22, Rps23rg1, ENSMUSG00000087876, Gm45118, Shcbp1, Gm30954, Efnb2, ENSMUSG00000040467, ENSMUSG00000109432, Gm44784, Gm32540, Irs2, A230072I06Rik, ENSMUSG00000081951, Adprhl1, Grk1, Gas6,
Rasa3, Coprs, Dlgap2, Kbtbd11, Gm37844, BB014433, Gm45677, Gm45493, Xkr5, 6820431F20Rik, Gm20945, Gm15316, Gm45453, Ap3m2, ENSMUSG00000054822, Gm24735, ENSMUSG00000106605, Adam5, Gm16933, Plekha2, ENSMUSG00000110148, ENSMUSG00000110127, Star, Ash2l, Pomk,
Gm45251, 2310008N11Rik, Gm45371, ENSMUSG00000109621, Dctn6, Saraf, Mir6395, Gm29243, ENSMUSG00000110178, Mfhas1, Gm3433, Msr1, Mtmr7, Slc7a2, ENSMUSG00000085445, Gm37972, Mtnr1a, Pdlim3, Snx25, Gm15634, Gm45244, Gm45479, ENSMUSG00000110374, Gm45576, Tenm3,
Gm10284, Gm25379, Gm45360, Gm16178, Ddx60, Gm45418, Tll1, Gm45345, Tma16, Naf1, Nat1, Sh2d4a, Ints10, Gm45780, ENSMUSG00000110514, Sugp1, Mau2, ENSMUSG00000109523, Isyna1, Lrrc25, Kcnn1, Slc5a5, Tmem221, Fcho1, Cyp4f18,
ENSMUSG00000084610, Gm18924, ENSMUSG00000099012, Gm30329, Gm39288, Gm45602, ENSMUSG00000098688, Gm45449, Ptger1, ENSMUSG00000080334, Gm26887, Mast1, Rtbdn, A230103J11Rik, Mir7070, Gm45317, Or7c19, Mylk3, ENSMUSG00000098684, Cbln1, Gm2694, Nkd1, Snx20, Nod2, ENSMUSG00000109755,
Gm45290, ENSMUSG00000110216, Gm36670, Gm45332, Ces1g, Gm45765, ENSMUSG00000097194, Ccl22, Dok4, Gm31036, Cngb1, Gm45854, 1600027J07Rik, Cklf, Cmtm2b, ENSMUSG00000078953, Dync1li2, ENSMUSG00000110630, ENSMUSG00000064494, Kctd19, Lcat, ENSMUSG00000054069, Rpl10-ps2, ENSMUSG00000092821, Pmfbp1,
Gm16349, Zfp612, Gm22701, ENSMUSG00000105131, Fa2h, Gm24793, Ldhd, Tmem231, Syce1l, Gm15655, ENSMUSG00000080549, 1700016A09Rik, ENSMUSG00000097702, Foxc2, ENSMUSG00000064642, Zfp469, Rnf166, Ctu2, Cbfa2t3, Gm45743, ENSMUSG00000097637, Zfp276, Spire2, Rhou, Abcb10,
Gm15775, Arv1, Ttc13, Gm16237, Map3k21, Casp1, Mmp3, Mmp27, ENSMUSG00000111061, Shfl, Angptl6, Mir1900, Gm47079, AB124611, Gm20519, Spc24, Gm48478, ENSMUSG00000110759, Bbs9, Glb1l2, Gm38346, Gm32171, ENSMUSG00000093721, Pknox2, Gm48081,
Nrgn, Gm35177, Gm48288, ENSMUSG00000064791, Mir100, ENSMUSG00000111726, ENSMUSG00000086360, ENSMUSG00000096114, Tlcd5, Oaf, Thy1, Ttc36, Scn2b, Gm47964, ENSMUSG00000110997, Tagln, ENSMUSG00000110864, Nxpe4, Gm11149, ENSMUSG00000032048, Gldn, Gldnos, Sh2d7, Acsbg1, Dnaja4,
Mir5710, Tspan3, Gm26868, Scamp5, Rpp25, Ulk3, 1600029O15Rik, Mir6385, Tbc1d21, 1700072B07Rik, Insyn1, Cd276, ENSMUSG00000103486, ENSMUSG00000093473, Gm33180, Celf6, Gm49759, I730028E13Rik, Gm47262, Gm7653, ENSMUSG00000088988, Ints14, ENSMUSG00000095892, Ubap1l, Gm17749,
Gm22145, Gm47047, Vps13c, Gm28731, Myo1e, ENSMUSG00000111631, Gm27220, Gm38111, Gm37879, Gm37663, ENSMUSG00000099190, Zfp280d, Gm27253, ENSMUSG00000104273, Gm36936, ENSMUSG00000098294, ENSMUSG00000096559, Rsl24d1, Lysmd2, Gm47795, Elovl5, ENSMUSG00000110919, Gm46138, Hmgn3, Gm29054,
Sh3bgrl2, Gm29164, Gm48830, ENSMUSG00000056031, ENSMUSG00000094179, Tmed3, Adamts7, Gm37477, Slc9a9, Chst2, Pcolce2, Gm16127, Trpc1, Pls1, Gm50488, Spsb4, ENSMUSG00000101365, Rbp1, Dzip1l, Slc35g2, Gm36957, Gm36958, Gm47416, Ryk, Col6a6,
Dusp7, Grm2, Dock3, ENSMUSG00000092963, Zmynd10, Sema3b, Slc38a3, 4921523L03Rik, Amigo3, Amt, Gm37714, ENSMUSG00000103785, Col7a1, Camp, Smarcc1, Ngp, Pth1r, Gm43127, ENSMUSG00000089082, Crtap, Osbpl10, Slc22a13b, Slc22a14, Ctnnb1, Cck,
Vipr1, Ss18l2, Hhatl, Ccdc13, ENSMUSG00000111785, Gm39465, Abhd5, Gm47140, Zkscan7, Gm47145, Gm17020, Ppp1r3f, Ebp, B630019K06Rik, ENSMUSG00000081959, Cybb, 2010308F09Rik, Maoa, Gm14636, Chst7, Uba1, ENSMUSG00000083290, Wdr44, Zbtb33, Stag2,
Gm37564, Ocrl, Zdhhc9, Slc25a14, Gm15034, Mir322, Zfp449, ENSMUSG00000058932, Slc9a6, Gm23258, ENSMUSG00000105367, F9, Ids, Hmgb3, Vma21, Zfp185, Bgn, Gdi1, Mtcp1, Brcc3, Cmc4, Rab39b, Gm25421, Dxz4, Tmem47,
Gm24812, Msn, Eda, Med12, Cxcr3, Rtl5, Gm14848, ENSMUSG00000098262, Jpx, ENSMUSG00000099189, Nexmif, Zdhhc15, Magee1, Taf9b, P2ry10b, 2010106E10Rik, Cldn34c1, Gm15154, Btk, Armcx6, Nxf7, BC065397, Radx, Gm7091, Psmd10,
Atg4a, Mir652, Gm8202, Maged2, Fgd1, Tsr2, Phf8, ENSMUSG00000083379, Kantr, Usp51, Klf8, Ubqln2, Gm8534, Mbtps2, ENSMUSG00000083127, Map7d2, Gja6, Rai2, Bmx, Pir, Gemin8, Gm15246, ENSMUSG00000086695, Asmt, Gm28769,
Gm28921, Gm28920
